Cervical segmentation defect
Homo sapiens, Human Phenotype Ontology gene annotations

An abnormality related to a defect of vertebral separation of cervical vertebrae during development.

Identifier: HP:0004632
Synonyms: Cervical spine segmentation defect
Parent terms: is a Vertebral segmentation defect

Genes with this phenotype in their diseases (1):
- FLNB (filamin B): atelosteogenesis type III (OMIM:108721)
